Transcription factor: TOPORS (TOP1 binding arginine/serine rich protein, E3 ubiquitin ligase)
Species: Homo sapiens
Database: ChEA3 tissue library, ovary
Content: genes co-expressed with the factor in samples of this tissue

Co-expressed genes (300):
AC010240.2, INTS6P1, ENPP7P12, RP11-631M6.2, SIRPD, CARD8, ARMCX5, RP11-409C19.2, GLULP4, RP11-831F12.3, GAPDHP47, CTB-162E12.1, TTF1, RP11-10L12.2, ZNF607, KCNA1, MTND1P8, PTTG2, KCTD9P2, RP11-123J14.4, RP11-54I5.1, RP3-467N11.2, AC018804.6, GPR101, RP11-452D2.1,
OR7E111P, TRAF6P1, IGLV3-32, PRELID1P2, OR4A45P, RP11-485M7.1, RP5-875O13.7, AL356585.1, AL356585.2, MTND6P18, JKAMPP1, RP11-537I16.2, RP11-312J18.5, CFAP144P2, AL772307.1, DPY19L1P2, EEF1GP6, AF196972.4, RP3-323K23.3, RP11-46B11.2, PGAM1P12, LIPF, AZU1P1, RP11-561N12.8, NDUFAF4P1,
C1DP4, RP11-486O13.3, RPL12P30, MTND5P27, TRIM63, GFM2, IGHV3-25, PTPN2P1, RPL7AP73, HNRNPA1P53, RP11-341G5.2, CFAP73, RPS10P20, AC000374.1, RP11-468E2.6, GEMIN8P4, RP11-667K14.8, PRDX2P2, CLEC4D, RP11-420J11.1, YBX2P1, MEIG1, GNPDA2, NPM1P38, RP11-325E14.5,
CTD-2102P23.1, LRRC40, RP11-713C19.2, TBC1D3, RP11-369G6.2, OR4A48P, OR10V3P, RP11-757G14.3, PGAM1P10, SFTPA2, PRORP, TLK1, BNIP3P27, MAP1LC3BP1, RP11-1099M24.7, PGAM1P9, MACIR, AL365273.1, POM121L10P, RPS10P16, IGLL3P, RP11-386M24.4, RP11-347C18.4, RP11-490H24.5, RP11-686D22.7,
RP11-456J20.1, C9orf78, AC090453.1, DDX11L9, RP11-486G15.1, HACL1, PPIAP7, GAPDHP70, FER, EIF4BP9, BTBD3, RP11-204C16.4, CTB-75G16.1, AC002543.2, RP11-474D14.2, TRAPPC6B, MYL4, ZKSCAN5, GCNT1P1, ZNF671, OTOR, ADAT1, RPAP1, LL0XNC01-116E7.5, RP11-145E5.5,
RP3-347M6.2, NUDT7, RP11-464D20.2, SPIN2A, RP11-77K12.7, DHX36, CTD-2248H3.1, ZNF613, MPP7, TTLL11, AC092798.2, CAV3, IFT74, RP1-95L4.2, KRT18P29, RP11-455G16.1, RP1-241P17.4, ZDHHC8BP, ERLEC1P1, ZNF705D, RPL15P3, RP11-52B19.10, CARM1LP, PTMAP4, TOP1,
RPL21P44, ARL14EP, CBX1P2, RP11-1G11.2, FANCD2P2, BNIP3P37, ACSM6, ASMT, POLR3GP1, CTC-287O8.1, AC092610.12, FTLP14, NUP160, DDX10, MTCO1P11, GS1-164F24.1, ATF4P3, TCP10L2, ZNF135, TAL1, SLU7, RPL7P12, HOXA9, PNKDP1, RP13-582O9.6,
RP11-113A11.1, LRRC43, RFC1, ZNF227, RAB40A, PLA2G2C, RP11-678L1.1, RP11-480I12.9, CETN2, TREH, FAM9A, RNF6, MPIG6B, FANK1, SUCLG2P4, RP11-1094M14.7, C11orf58, EMSY, RP11-446E24.4, RP11-267M23.6, RP11-248J23.7, PMS2P11, GAPDHP38, RP4-756H11.5, ZNF214,
YPEL5P2, RNF185, PHB1P5, KRT8P49, RP11-229P13.27, WWP1, OR10J6P, RP11-124D2.7, CWC22, RTP4, TBC1D3C, PRKAA2, RP9, RP11-241J12.3, RP11-51O6.1, RPL7AP8, HS6ST2, TCEAL8, TEX9, AL135791.1, EIF4EP3, SIGLEC18P, JAK2, CELP, FABP5P11,
AC067945.3, PAPOLA, MAGEA8, TGFBR3, VXN, DNAJC19P9, ZNF141, ZNF418, RBPJL, AHCYP7, RWDD4P2, KARS1P3, RP11-346M5.1, DECR1, LRRCC1, ZFP91-CNTF, FAUP1, RP11-193H5.7, MED31, IFT25, MTCP1, CCT6A2P, TAS2R64P, PABPC3, PTPN12,
USPL1, ARHGEF28, COG7, C2orf15, YBX1P10, STAM2, PKDREJ, LL0XNC01-16G2.1, MTCO1P18, TBX19, RXYLT1, RBM28, HMGCLL1, TMEM156, SAMD15, RP4-591B8.2, RP11-163E9.2, NAPG, DDX59, GJA9, HOXA7, CDHR3, MASTL, TAS2R6P, CCSER2,
KBTBD12, DNAJC28, BEND4, GOLGA5, PSIP1, SMARCAD1, RP11-267J23.4, MTHFD2P1, EPHA7, RP13-75G22.1, OR14A16, KRCC1, PPIL4, MYL3, ACER2, CTAGE3P, POM121L3P, RP11-616K22.1, UEVLD, RP11-347H15.5, ARL15, RPP38, RPL5P13, GABRB2, SMIM17
